# Golgi to plasma membrane transport

Organism: Homo sapiens
Source: miEAA, miRPathDB GO Biological process mature

microRNAs (1):
hsa-miR-1180-3p
